AMG-47a
Homo sapiens, Probes & Drugs

Targets (11):
- BTK (Bruton tyrosine kinase): biochemical pActivity 6.26
- JAK3 (Janus kinase 3): biochemical pActivity 7.14
- KDR (kinase insert domain receptor): biochemical pActivity 9.0
- LCK (LCK proto-oncogene, Src family tyrosine kinase): biochemical pActivity 9.7
- MAPK10 (mitogen-activated protein kinase 10): biochemical pActivity 6.84
- MAPK14 (mitogen-activated protein kinase 14): biochemical pActivity 8.52
- MAPK8 (mitogen-activated protein kinase 8): biochemical pActivity 6.41
- MAPK9 (mitogen-activated protein kinase 9): biochemical pActivity 6.76
- SRC (SRC proto-oncogene, non-receptor tyrosine kinase): biochemical pActivity 8.7
- SYK (spleen associated tyrosine kinase): biochemical pActivity 6.54
- TYK2 (tyrosine kinase 2): biochemical pActivity 5.74
